positive regulation of dendritic cell chemotaxis
Mus musculus, Gene Ontology annotations

Any process that activates or increases the frequency, rate or extent of dendritic cell chemotaxis.

Identifier: GO:2000510
Parent terms: is a positive regulation of leukocyte chemotaxis; is a positive regulation of mononuclear cell migration; is a regulation of dendritic cell chemotaxis
Regulates: positively regulates dendritic cell chemotaxis
Child terms with annotated genes: positive regulation of myeloid dendritic cell chemotaxis (3)
Aspect: biological process
Evidence codes: IBA biological aspect of ancestor; IEA electronic annotation; IMP mutant phenotype; ISO sequence orthology; ISS sequence or structural similarity

Genes annotated directly (7):
- C1qbp (complement component 1, q subcomponent binding protein): involved in, ISS; ISO
- Calr (calreticulin): involved in, IEA; ISO
- Ccr6 (C-C motif chemokine receptor 6): involved in, IBA; ISO; IEA
- Ccr7 (C-C motif chemokine receptor 7): involved in, IMP PMID:10520991
- Gas6 (growth arrest specific 6): involved in, IEA; ISO
- Il12a (interleukin 12a): involved in, IEA; ISO
- Slamf1 (signaling lymphocytic activation molecule family member 1): acts upstream of or within, IMP PMID:25799045

Further genes annotated to more specific terms (3):
Ccl21b, Ccl21a, Spi1
